TG(20:3n6/22:2(13Z,16Z)/20:5(5Z,8Z,11Z,14Z,17Z))
Homo sapiens, Harmonizome dataset HMDB Metabolites of Enzymes

Link: http://www.hmdb.ca/metabolites/HMDB53901
Set type: metabolite
Association: protein-metabolite associations by manual literature curation
Measurement: association by literature curation

Genes (34):
APOA1, APOA4, APOA5, APOB, APOC3, APOE, CD36, CEL, CES1, CETP, CPT1A, CPT1B, CPT2, DGAT1, DGAT2, LIPA, LIPC, LIPE, LIPF, LIPG, LPL, MGLL, MOGAT1, MOGAT2, MOGAT3,
MTTP, P4HB, PLB1, PNLIP, PNLIPRP1, PNLIPRP2, PNPLA3, PNPLA4, SLC27A1
